Disease: mitochondrial complex III deficiency nuclear type 4
Species: Mus musculus
Database: Alliance of Genome Resources disease annotations
Description: A mitochondrial complex III deficiency that has material basis in homozygous mutation in the UQCRQ gene on chromosome 5q31.
Identifier: DOID:0080113
Synonyms: MC3DN4; UQCRQ-RELATED CONDITION
Parent terms: is a mitochondrial complex III deficiency
Evidence codes: IEA electronic annotation

Associated genes (1):
- Uqcrq (ubiquinol-cytochrome c reductase, complex III subunit VII): implicated via orthology, IEA based on UQCRQ (Hsa)
